microRNA set: peptidyl-lysine hydroxylation to 5-hydroxy-L-lysine (GO:0018395)
Species: Homo sapiens
Database: miEAA, GO Annotations indirect mature

microRNAs (3):
hsa-miR-92a-3p hsa-miR-1260b hsa-miR-484
